hsa-miR-3681
Homo sapiens, Enrichr library TargetScan microRNA 2017

Set type: predicted targets of a microRNA
Resource: http://www.targetscan.org/

Genes (1672):
A1CF, AADACL3, AADAT, AAK1, ABAT, ABCA13, ABCA5, ABCB5, ABCC4, ABCG2, ABHD13, ABHD18, ABHD4, ABL2, ACAD8, ACADSB, ACAP2, ACBD7, ACOT13, ACTC1, ACTR1A, ACTR1B, ACVR1B, ACVR1C, ADAM22,
ADAMTS17, ADAMTS2, ADAMTS4, ADAT2, ADCY1, ADCY2, ADGRA2, ADGRD1, ADGRF2P, ADGRF3, ADGRL4, ADIPOQ, ADORA1, ADORA2A, ADORA3, ADPRH, ADRB3, AGAP3, AGBL4, AGGF1, AGO4, AHCYL2, AHI1, AIMP1, AK5,
AKAP1, AKAP11, AKR7L, ALCAM, ALDH3B1, ALDH3B2, ALDOC, ALG10B, ALKBH5, ALOX15B, ALPK1, ALS2CL, AMD1, AMOT, ANGEL2, ANGPT1, ANGPT2, ANK1, ANKRD17, ANKRD18A, ANKRD40, ANKS6, ANO3, ANO5, AOC3,
AOPEP, AP3B1, AP3M2, AP3S2, AP4E1, AP5Z1, APBB2, APLNR, APOBEC3F, APOBEC4, APOL1, APOL2, APOL3, APOL4, APOL6, APPL1, AQP3, ARFGEF2, ARFIP1, ARGFX, ARGLU1, ARHGAP1, ARHGAP35, ARHGAP44, ARHGAP5,
ARHGEF18, ARHGEF26, ARHGEF38, ARHGEF6, ARHGEF7, ARID2, ARID5B, ARL10, ARL2BP, ARL4C, ARNT, ARNT2, ARPC1A, ARPC5, ARPIN-AP3S2, ARPP19, ARRB1, ARX, ASB12, ASB5, ASB7, ASTN2, ASXL1, ASXL3, ATG13,
ATG2B, ATG3, ATG5, ATP11B, ATP1A2, ATP1A3, ATP1B2, ATP2B2, ATP6V1C2, ATP6V1F, ATP8A2, ATXN1, AUH, AXIN2, B4GALT5, BAG4, BAGE2, BAGE3, BAGE4, BAGE5, BAZ1B, BCAN, BCAP29, BCAT1, BCL2L1,
BCL2L11, BCL6, BCLAF1, BCLAF3, BDP1, BEST3, BET1, BLTP3A, BMP2, BMP3, BMP4, BMP8B, BMPR1B, BMPR2, BOLL, BPNT2, BRAF, BRF2, BRWD3, BSN, BTBD3, BTBD9, BTG2, C11orf98, C16orf82,
C18orf63, C19orf12, C1GALT1, C1orf52, C1QL3, C1RL, C1S, C22orf23, C3CER1, C3orf62, C3orf70, C5AR1, C5orf24, C6orf163, C9orf152, C9orf85, CA8, CABLES1, CABP4, CACNA1B, CACNA1C, CACNA1E, CACNA1I, CADPS, CALM1,
CAMK2A, CAMK4, CAMKK2, CAMSAP1, CAMTA1, CAPZB, CARHSP1, CARINH, CASK, CASP10, CASP14, CASP2, CAST, CBL, CBX5, CC2D1B, CCBE1, CCDC121, CCDC122, CCDC126, CCDC142, CCDC152, CCDC32, CCDC68, CCDC71L,
CCDC9B, CCL13, CCL22, CCNF, CCNJ, CCR1, CCSAP, CCT5, CD209, CD226, CD4, CD59, CD84, CDC14A, CDH12, CDH6, CDHR1, CDK14, CDR2, CDS2, CDSN, CDV3, CDY1, CDY1B, CEACAM19,
CELF2, CELF5, CEMIP, CEP350, CEP78, CEP97, CERK, CES3, CFD, CFL2, CHAD, CHD2, CHGA, CHL1, CHML, CHMP5, CHMP6, CHRNA5, CHRNB2, CHST11, CIMAP1D, CLCN4, CLCN5, CLDN19, CLDND1,
CLEC4G, CLEC4M, CLMN, CLN8, CLU, CMC4, CMIP, CMKLR1, CNDP1, CNGB1, CNIH3, CNKSR2, CNR1, CNTN2, CNTRL, COG5, COL11A1, COL22A1, COL8A2, COMMD8, COPA, CORO1A, CORO2A, COX11, COX16,
COXFA4L2, CPD, CPM, CPN2, CPNE3, CPPED1, CPZ, CRACDL, CRADD, CREB5, CRIPTO, CRX, CSDE1, CSMD2, CSMD3, CSNK1G1, CSRNP1, CTAGE1, CTC1, CTNNA1, CTSH, CTSV, CTTN, CTXN2, CUTC,
CXCL13, CXCL6, CXorf38, CYB5B, CYCSP5, CYFIP1, CYP26B1, CYP3A4, CYP3A5, CYRIA, CYS1, CYTH4, DAAM2, DAND5, DAP, DAZ1, DAZ2, DAZ3, DAZ4, DAZL, DBF4B, DBX2, DCAF12L1, DCAF7, DCBLD2,
DCDC1, DCLK1, DCP1A, DCTN5, DCUN1D4, DCUN1D5, DDAH1, DDAH2, DDHD1, DDX11, DDX21, DDX46, DEFB132, DELE1, DENND1B, DENND4B, DESI2, DGAT1, DGKE, DHRSX, DHX33, DICER1, DIDO1, DIP2B, DISC1,
DKK3, DLC1, DLG1, DLGAP2, DLL4, DMTF1, DNAAF9, DNAH5, DNAJA2, DNAJC18, DNAJC27, DNAJC3, DNAL1, DNM3, DNPEP, DOCK5, DPH5, DPY19L4, DPYSL2, DR1, DRC3, DTL, DUT, E2F7, EAF1,
EBF1, EBF3, ECT2, EDA, EDNRB, EDRF1, EFCAB14, EFEMP1, EFNA5, EFR3A, EGLN3, EGR2, EHF, EIF1AY, EIF2A, EIF2S1, EIF4E, EIF4E3, ELAPOR1, ELF4, ELK4, ELMOD2, ELOVL4, EMC8, EMCN,
EML6, ENAH, ENAM, ENPP1, ENPP4, ENTPD1, ENY2, EPB41L4A, EPCIP, EPHA3, EPHB2, EPM2AIP1, EPN2, EPS15, ERAP2, ERBB3, ERBIN, ERC1, ERLIN2, ERMP1, ESRRG, ETHE1, ETV1, EVPLL, EXT1,
F2R, F2RL2, F5, F9, FA2H, FABP2, FADD, FADS1, FAF2, FAM110A, FAM110C, FAM114A2, FAM117A, FAM120AOS, FAM124A, FAM13A, FAM217B, FAM219A, FAM222B, FAM3A, FAM76B, FAM78A, FAM8A1, FAN1, FANCC,
FARP1, FAT3, FAXC, FAXDC2, FBLN5, FBP2, FBXL14, FBXL17, FBXL20, FBXO21, FBXO32, FBXO33, FCHO2, FCMR, FECH, FEM1A, FEM1C, FERRY3, FGA, FGD6, FGF19, FGF2, FGF9, FHIP2A, FIGNL2,
FKBP3, FKTN, FLII, FLT1, FLT4, FMNL2, FMNL3, FMO2, FMO3, FMOD, FNDC11, FNDC5, FNDC7, FOXA2, FOXA3, FOXK1, FOXK2, FOXL2NB, FOXO1, FOXP1, FOXP4, FOXRED2, FRAT1, FRMD4B, FRMD6,
FRYL, FSHB, FSTL1, FSTL4, FTH1, FUT9, FUZ, FZD10, FZD3, FZD6, GAB2, GAB3, GABARAPL1, GABRA4, GAGE1, GALNT13, GALNT6, GAS2, GAS7, GBA3, GBE1, GCC1, GCDH, GCNT1, GCNT2,
GCNT3, GCOM1, GDI1, GEN1, GFPT2, GFRA1, GGA2, GGNBP2, GIMAP6, GIPC2, GJA1, GJA3, GJC1, GK5, GKAP1, GLB1L, GLCCI1, GLDN, GLG1, GLI3, GLIS3, GLYATL3, GML, GMNC, GMNN,
GNA13, GNG2, GNL3L, GNLY, GOLGA7, GORASP2, GOSR1, GP1BA, GPAT4, GPD1L, GPR107, GPR173, GPR26, GPR85, GREM1, GREM2, GRHL2, GRIN2A, GRIN3A, GRK3, GRM1, GRM5, GRPEL2, GSG1L, GSPT1,
GTF3C3, GTPBP2, H1-7, H2BC21, H3-3A, HAP1, HAUS6, HBS1L, HCN3, HCN4, HDAC2, HDAC5, HDAC9, HDHD2, HDX, HEATR5A, HECTD3, HEG1, HELZ2, HEMK1, HERC6, HES5, HEYL, HHIPL1, HHLA2,
HINT3, HIPK1, HIPK2, HLA-E, HNF1B, HNRNPUL1, HOGA1, HOOK3, HOXB2, HP1BP3, HPGDS, HPS4, HPSE, HS2ST1, HSF4, HSPA12A, HTR2C, HUNK, HVCN1, ICOSLG, IDE, IDI2, IFI30, IFNLR1, IFT140,
IFT70A, IGDCC3, IGF1, IGF1R, IGF2BP2, IGFBP5, IGFBP7, IKBKB, IKZF3, IL11, IL16, IL17F, IL17RA, IL1R1, IL1RAP, IL36B, IL6ST, ILDR2, IMPACT, IMPDH1, IMPG2, INO80D, INPP4A, INPP5K, INSM2,
INSYN2B, INTS7, IPMK, IQCJ, IQGAP1, IQSEC3, IRAK4, IRS1, ISCA1, ITCH, ITGAD, ITGAE, ITGB8, ITPRIPL2, IYD, JAK1, JARID2, JMJD6, JOSD1, KANSL1L, KANSL2, KAT7, KATNAL1, KCNA1, KCNA6,
KCNA7, KCNC1, KCNC4, KCNE1, KCNE3, KCNG1, KCNIP3, KCNJ14, KCNJ15, KCNJ16, KCNK5, KCNMA1, KCNMB4, KCNN3, KCTD12, KDELR2, KDM2A, KDM4C, KDM4D, KDM5A, KDM5B, KDM7A, KERA, KHDRBS1, KIAA0040,
KIAA0319, KIAA0408, KIAA1217, KIAA1549, KIF1B, KIF1C, KIF5C, KIR2DL5B, KIR3DL3, KLF11, KLF12, KLHL18, KLHL20, KLHL28, KLHL7, KMT2A, KMT5B, KPNA1, KPNA4, KRIT1, KRT4, KRTAP4-1, KRTAP4-11, KRTAP4-8, KRTAP4-9,
KRTAP5-5, KRTAP8-1, KSR2, L3MBTL1, LAMA3, LAMC1, LAMC3, LAMTOR3, LANCL2, LANCL3, LASP1, LCE1E, LDB2, LDOC1, LENG8, LEPROTL1, LETMD1, LGALS3BP, LGSN, LHFPL6, LHX6, LIAS, LILRA6, LIN7C, LINC02693,
LINC02908, LMAN1, LMBR1, LMF1, LMNA, LMNTD1, LMO3, LMO4, LMTK2, LNX2, LPAR6, LPGAT1, LPP, LRATD2, LRP12, LRRC1, LRRC27, LRRC8C, LRRN4CL, LSAMP, LSG1, LSM14B, LTO1, LUZP1, LY75,
LYRM2, LYRM4, LYRM7, LZTR1, LZTS2, MAB21L1, MACF1, MACIR, MAF, MAGEA5P, MAGOHB, MALL, MALT1, MAOA, MAP10, MAP1A, MAP2, MAP3K13, MAP3K2, MAP4, MAP4K4, MAPK1, MAPK9, MARF1, MARK4,
MASP1, MATCAP2, MATN1, MAU2, MAVS, MBD2, MBD5, MBL2, MBNL1, MBNL3, MBTPS2, MCF2L, MCFD2, MCM2, MDC1, MDH1B, MED13, MED21, MED22, MED28, MEF2A, MEGF10, MEGF11, METTL2A, METTL4,
METTL9, MEX3A, MGARP, MIA2, MID1, MIER1, MIMS2, MINDY2, MIP, MIPOL1, MLLT10, MLPH, MMAA, MMD, MMP24, MMP8, MMS22L, MNAT1, MOG, MORC1, MOSPD2, MPEG1, MPP2, MPRIP, MR1,
MRI1, MRPL17, MRPL35, MRPS16, MRTFB, MSANTD3-TMEFF1, MSL1, MSR1, MT-TP, MTARC2, MTCL3, MTMR2, MTMR3, MTMR9, MTOR, MUC13, MUC20, MVB12B, MXD1, MXD3, MYCBP2, MYCT1, MYLK3, MYLK4, MYPN,
MYRIP, MYSM1, NAA30, NAA50, NAAA, NAGK, NAIP, NALCN, NAMPT, NANOS1, NAPSA, NAV1, NCAM1, NCAPH, NCBP1, NCMAP, NCOR1, NDP, NDRG4, NDST1, NDST3, NDUFA11, NDUFA9, NDUFV3, NECAP1,
NEDD1, NEDD9, NEMP2, NETO1, NEURL1, NEURL1B, NF1, NFAM1, NFAT5, NFIA, NFRKB, NFS1, NHERF4, NHSL3, NIPA2, NKAIN3, NKAPD1, NKD1, NKX2-2, NKX3-1, NMD3, NMNAT1, NMT1, NMUR2, NOL4,
NOMO1, NOMO3, NOTCH2, NOTCH2NLA, NOVA1, NOX4, NR3C1, NR5A2, NRG2, NRG4, NSL1, NSRP1, NTRK3, NUAK1, NUAK2, NUDT19, NUFIP2, NUP43, NUP62, NUTM2G, NXF1, NXPE3, NXPH3, NXT2, OAS2,
OBI1, OLFML1, OLFML3, OPHN1, OPN4, OR9Q1, ORAI2, OSBPL6, OSTM1, OTUB2, OTUD4, OTULIN, OVOL1, P2RX7, PABPC4L, PACS1, PACS2, PACSIN2, PADI2, PADI3, PAFAH2, PAK2, PAK6, PALD1, PALM2AKAP2,
PAMR1, PAPOLG, PARD3B, PARD6B, PARP8, PARVA, PATL1, PBX1, PCARE, PCBP2, PCDH11X, PCDH11Y, PCDH17, PCDH19, PCDHB12, PCDHB7, PCLO, PCSK9, PCYT1B, PDCD1, PDE11A, PDE4A, PDE4D, PDE5A, PDE6A,
PDE7A, PDGFC, PDIA3, PDK3, PDLIM3, PDPK1, PDZD7, PEAK1, PER2, PERP, PFDN1, PFKFB4, PGAP1, PGBD5, PGM2L1, PGM3, PGPEP1, PGR, PHACTR2, PHAF1, PHC3, PHF2, PHF20L1, PHKA1, PI3,
PIBF1, PIP4K2A, PIP5K1A, PIPOX, PIRT, PITPNM2, PLAUR, PLBD2, PLD1, PLEC, PLEKHA5, PLEKHA8, PLEKHG2, PLEKHG3, PLEKHG4B, PLEKHG7, PLEKHH1, PLPBP, PLPP3, PLPP5, PLXDC1, PLXNA2, PLXNA4, PM20D1, PML,
PNLIPRP1, PNMA2, PODXL, POF1B, POFUT3, POFUT4, POLE4, POLR1F, POLR1G, POLR2D, POLR3H, POPDC1, POTEM, POU2F3, PPARA, PPARGC1A, PPARGC1B, PPFIA2, PPIE, PPIL2, PPP1R12B, PPP1R3C, PPP1R8, PPP1R9A, PPP2CB,
PPP2R2A, PPP3R1, PRDM15, PRDM2, PRELP, PRIMA1, PRKAA2, PRKAB2, PRKCA, PRKD3, PRKN, PRLR, PRMT2, PRMT8, PROSER1, PROX1, PRP4K, PRR11, PRR14L, PRR27, PRRC2B, PRSS12, PRSS16, PRTG, PRUNE2,
PSAPL1, PSD2, PSMB2, PSME3IP1, PSTPIP2, PTAFR, PTAR1, PTDSS2, PTGES3, PTGIS, PTP4A1, PTPN14, PTPN3, PTPRN2, PTPRR, PTPRT, PTTG1IP, PURB, PXDN, PYGO2, QKI, QRSL1, RAB10, RAB11A, RAB11FIP5,
RAB15, RAB27A, RAB2B, RAB36, RAB3D, RAB3IP, RAB4A, RAB5C, RAB9A, RAD51B, RALB, RALGAPA2, RAPGEF4, RAPH1, RASGRF1, RAVER1, RAVER2, RBAK, RBFA, RBM15B, RBMS2, RBMS3, RBPMS, RBSN, RCAN3,
RCBTB1, RD3, RDH10, REG1A, REXO1L1P, RFC3, RFTN1, RFWD3, RGS3, RHBDD1, RHBG, RHOBTB1, RIC1, RIGI, RIMBP2, RIMKLA, RIMS1, RIMS3, RIPK4, RMDN1, RMDN2, RNASE6, RNASEH2C, RNF141, RNF150,
RNF168, RNF185, RNF24, ROBO4, ROCK2, RPP14, RPRD1B, RPS6KA3, RPS6KL1, RPUSD1, RRAGC, RRP7A, RS1, RSAD2, RSBN1, RSF1, RTL3, RTL5, RUFY4, RUNX1T1, RUNX3, RYBP, S100B, S1PR3, SACK1A,
SALL2, SAMD12, SAMD5, SAMD9L, SAP130, SAR1B, SASH3, SATB2, SAXO2, SCAI, SCARA5, SCN1A, SCN3B, SCNM1, SCOC, SDR16C5, SEC14L1, SEC14L3, SEC22A, SEC63, SELENOI, SELENOM, SELENOT, SELL, SEMA3E,
SEMA5A, SEPTIN2, SEPTIN6, SERINC5, SERPINB9, SERTM1, SESTD1, SETBP1, SF3B3, SFRP4, SFTPA2, SFXN2, SGCB, SGCD, SGMS2, SGPL1, SH2D1A, SH3GL2, SH3GLB2, SH3KBP1, SH3PXD2B, SH3TC2, SHANK2, SHANK3, SHISA7,
SHISAL1, SHOC1, SHOC2, SHOX, SIGLEC14, SIGMAR1, SIRT3, SIRT5, SIX4, SKA2, SLAIN2, SLAMF6, SLAMF7, SLC12A3, SLC16A12, SLC16A9, SLC17A5, SLC24A1, SLC24A2, SLC24A4, SLC25A13, SLC25A15, SLC25A34, SLC28A3, SLC29A2,
SLC29A4, SLC30A7, SLC31A1, SLC35D1, SLC35E2A, SLC35E2B, SLC35F6, SLC36A2, SLC37A2, SLC38A1, SLC38A12, SLC39A10, SLC60A1, SLC6A15, SLC7A14, SLC7A5, SLC8A1, SLC8A2, SLCO1A2, SLCO2B1, SMAD2, SMAP1, SMARCE1, SMDT1, SMIM15,
SMPD3, SMU1, SNAPC3, SNTB2, SNX29, SNX4, SNX6, SOCS5, SOCS6, SORL1, SOS1, SOX10, SOX5, SOX6, SOX8, SPARC, SPATA13, SPATA16, SPATA2L, SPATA6L, SPCS2, SPG21, SPHK2, SPHKAP, SPINDOC,
SPN, SPOCK2, SPPL3, SPRY1, SPRY3, SPTBN1, SREK1IP1, SRGAP3, SRPK1, SRSF6, SSH1, SSH2, SSR3, ST3GAL5, ST8SIA1, ST8SIA2, ST8SIA3, ST8SIA4, STAT1, STAT6, STEAP1B, STK17B, STK38, STK38L, STN1,
STON1, STPG4, STS, STX5, STX7, STYX, SUSD6, SV2B, SWT1, SYN2, SYNJ2BP-COX16, SYNPO2, SYNPO2L, SYP, SYT13, SYT14, SYT16, SYT2, SYT4, SYT9, TAB3, TACR1, TAF2, TAF5, TAFA2,
TANC2, TAS2R20, TASOR, TBC1D1, TBC1D15, TBC1D23, TBC1D24, TBC1D2B, TBC1D30, TBC1D8, TBC1D8B, TBL1XR1, TCAF1, TCEAL4, TCERG1L, TCP11L1, TDG, TDRD6, TEAD1, TEC, TENM4, TENT4A, TET1, TET3, TFDP2,
TFEC, TGFA, TGFBR1, TGM4, TGM5, THADA, THBD, THEM4, THSD4, THSD7A, TIAM2, TIGAR, TIMELESS, TJP2, TK2, TLCD2, TLE3, TLL2, TM9SF4, TMC7, TMEFF1, TMEM119, TMEM135, TMEM14B, TMEM14C,
TMEM14EP, TMEM164, TMEM170B, TMEM18, TMEM185B, TMEM196, TMEM207, TMEM215, TMEM221, TMEM229B, TMEM245, TMEM254, TMEM26, TMEM33, TMEM35A, TMEM38B, TMEM45B, TMEM50B, TMEM52B, TMEM69, TMEM86B, TMEM97, TMF1, TMLHE, TMOD2,
TMPO, TMPPE, TMPRSS11BNL, TMPRSS11D, TMPRSS5, TMTC2, TMTC3, TMX3, TNFAIP1, TNFRSF8, TNFSF10, TNFSF14, TNRC6B, TNS1, TNS3, TOP2A, TOR1AIP1, TOR1AIP2, TOR3A, TOX, TP53INP1, TP53INP2, TP53TG3B, TP73, TPBG,
TPH1, TPK1, TPM1, TPP1, TPP2, TRAF1, TRIM13, TRIM2, TRIM25, TRIM26, TRIM33, TRIM39, TRIM59, TRIM66, TRIM67, TRIM9, TRL-AAG2-3, TRMT61A, TRMT9B, TRRAP, TSEN2, TSHZ1, TSPAN11, TSPAN5, TSPEAR,
TSPOAP1, TSR1, TTC12, TTC22, TTC31, TTYH3, TUB, TUBB1, TULP4, TWF1, TWIST2, TXLNG, TYW5, UBA6, UBALD1, UBASH3B, UBE2G1, UBE2G2, UBE2H, UBE2QL1, UBE3A, UBE4A, UBIAD1, UBP1, UBR1,
UHRF2, UNC13B, UNC13C, UNC79, UNKL, UPF3A, URB1, USH2A, USP13, USP30, USP32, USP46, UTP14C, UTP23, UTY, UVSSA, VANGL1, VAPA, VCAN, VCPIP1, VEGFC, VIPR2, VOPP1, VPS37C, VSIG10,
VSIG4, VXN, WASHC3, WDR17, WDR33, WDR37, WDR5B, WDR83OS, WIPF1, WIPF2, WNK3, WNT3A, WNT5A, WNT7B, WWP2, XCL1, XIAP, XK, XRRA1, XYLB, YIPF1, YOD1, YPEL1, YPEL4, YRDC,
ZBED1, ZBED4, ZBTB11, ZBTB26, ZBTB33, ZBTB38, ZBTB39, ZBTB7A, ZC2HC1A, ZC3H12B, ZC3H12C, ZC3HAV1, ZCCHC14, ZCCHC3, ZDHHC20, ZDHHC9, ZEB1, ZFP30, ZFYVE28, ZMAT3, ZMYM2, ZNF10, ZNF106, ZNF146, ZNF148,
ZNF169, ZNF22, ZNF233, ZNF24, ZNF250, ZNF251, ZNF26, ZNF276, ZNF317, ZNF320, ZNF33A, ZNF33B, ZNF365, ZNF417, ZNF425, ZNF45, ZNF451, ZNF471, ZNF483, ZNF490, ZNF507, ZNF540, ZNF557, ZNF587, ZNF589,
ZNF621, ZNF641, ZNF652, ZNF697, ZNF701, ZNF703, ZNF704, ZNF705A, ZNF750, ZNF761, ZNF765, ZNF780B, ZNF783, ZNF784, ZNF793, ZNF805, ZNF81, ZNF814, ZNF83, ZNFX1, ZWINT, ZXDC
